AAGUUCU
Rattus norvegicus, miEAA, miRBase Seed family mature

microRNAs (2):
- rno-miR-148b-5p
- rno-miR-148a-5p
